Organism: Homo sapiens
Source: Enrichr library BioPlex 2017
Set type: proteins that physically interact with the named protein or belong to its complex
Resource: http://bioplex.hms.harvard.edu/

Genes (12):
- MAK16 (MAK16 homolog)
- CNBP (CCHC-type zinc finger nucleic acid binding protein)
- PUM3 (pumilio RNA binding family member 3)
- NPM1 (nucleophosmin 1)
- E4F1 (E4F transcription factor 1)
- RPL30 (ribosomal protein L30)
- GPATCH4 (G-patch domain containing 4 (gene/pseudogene))
- DGCR8 (DGCR8 microprocessor complex subunit)
- RPL37A (ribosomal protein L37a)
- PRDM5 (PR/SET domain 5)
- H1-1 (H1.1 linker histone, cluster member)
- RPL6 (ribosomal protein L6)

Gene list: SURF6
